Organism: Rattus norvegicus
Source: Rat Genome Database disease ontology annotations
Evidence codes: ISO sequence orthology

Genes annotated directly (3):
- Rhoh (ras homolog family member H): ISO from ClinVar PMID:25741868
- Mcee (methylmalonyl CoA epimerase): ISO from ClinVar PMID:17823972
- Coro1a (coronin 1A): ISO from OMIM; ISO from ClinVar PMID:18836449

Disease: coronin-1A deficiency
A severe combined immunodeficiency that is an actin regulator when mutated results in SCID through inhibition of thymic egress of mature thymocytes into peripheral lymphoid organs.
Identifier: DOID:0060019
Synonyms: CORO1A-RELATED CONDITION; IMD8; immunodeficiency 8; immunodeficiency-8 with lymphoproliferation; SEVERE COMBINED IMMUNODEFICIENCY DUE TO CORO1A DEFICIENCY
Parent terms: is a severe combined immunodeficiency
